GO term: response to glucose
Species: Rattus norvegicus
Database: Gene Ontology annotations
Description: Any process that results in a change in state or activity of a cell or an organism (in terms of movement, secretion, enzyme production, gene expression, etc.) as a result of a glucose stimulus.
Identifier: GO:0009749
Synonyms: response to glucose stimulus
Parent terms: is a response to hexose
Child terms with annotated genes: cellular response to glucose stimulus (154)
Aspect: biological process
Evidence codes: IBA biological aspect of ancestor; IDA direct assay; IEA electronic annotation; IEP expression pattern; IMP mutant phenotype; ISO sequence orthology; ISS sequence or structural similarity; TAS traceable author statement

Genes annotated directly (86):
- Cartpt (CART prepropeptide): involved in, IEP PMID:27338624
- Mlxipl (MLX interacting protein-like): involved in, IDA PMID:11470916
- Ctsl (cathepsin L): involved in, IEP PMID:9877467
- Pten (phosphatase and tensin homolog): involved in, IEP PMID:16804083
- Bad (BCL2-associated agonist of cell death): involved in, IEP PMID:15596134
- Slc8a1 (solute carrier family 8 member A1): involved in, IEP PMID:17446486
- Pklr (pyruvate kinase L/R): involved in, IEP PMID:16644726
- Rps6kb1 (ribosomal protein S6 kinase B1): involved in, IEP PMID:16885218
- Pdx1 (pancreatic and duodenal homeobox 1): involved in, IMP PMID:15148392; IEP PMID:18230696
- Prkcb (protein kinase C, beta): involved in, IEP PMID:15030177
- Eif2b1 (eukaryotic translation initiation factor 2B subunit alpha): involved in, IDA PMID:8567668
- Selenot (selenoprotein T): acts upstream of or within, ISO | involved in, ISS
- Ptk2 (protein tyrosine kinase 2): involved in, IEP PMID:14969714
- Nkx2-2 (NK2 homeobox 2): involved in, IEP PMID:19134185
- Trh (thyrotropin releasing hormone): involved in, IEP PMID:15680480
- Angpt2 (angiopoietin 2): involved in, IEP PMID:15048134
- Ptprn (protein tyrosine phosphatase, receptor type, N): involved in, IEP PMID:12351437
- Txnip (thioredoxin interacting protein): involved in, IEP PMID:12213820
- Hnf4a (hepatocyte nuclear factor 4, alpha): involved in, IDA PMID:16800817; ISO
- Mafa (MAF bZIP transcription factor A): involved in, IBA; IEA; ISO
- Gpx1 (glutathione peroxidase 1): involved in, IEP PMID:15039483
- Col4a3 (collagen type IV alpha 3 chain): involved in, IEP PMID:12150963
- Cdc42 (cell division cycle 42): involved in, TAS PMID:15537656
- Elavl1 (ELAV like RNA binding protein 1): involved in, IEP PMID:33372336
- Gip (gastric inhibitory polypeptide): involved in, IEP PMID:8931636; IEA
- Glp1r (glucagon-like peptide 1 receptor): involved in, IMP PMID:11845326
- Gipr (gastric inhibitory polypeptide receptor): involved in, IEP PMID:12475913
- Atg7 (autophagy related 7): involved in, IEP PMID:21384092; IEP PMID:33372336
- Acvr1c (activin A receptor type 1C): acts upstream of or within, ISO | involved in, IEP PMID:16440210; IEA
- Insr (insulin receptor): involved in, IEP PMID:12435589
- Camp (cathelicidin antimicrobial peptide): involved in, IEP PMID:26370175
- Prkcd (protein kinase C, delta): involved in, IEP PMID:12960081
- Eif2b5 (eukaryotic translation initiation factor 2B subunit epsilon): involved in, IDA PMID:8567668
- Sftpb (surfactant protein B): involved in, IEP PMID:10027080
- Pfkl (phosphofructokinase, liver type): acts upstream of or within, ISO | involved in, ISS; IEA; ISO
- Prkcq (protein kinase C, theta): involved in, IEP PMID:11914741
- Slc2a2 (solute carrier family 2 member 2): involved in, IEP PMID:12095416
- Tgfb1 (transforming growth factor, beta 1): involved in, IEP PMID:18587447
- Col6a3 (collagen type VI alpha 3 chain): involved in, IEP PMID:8494053
- Pcsk1 (proprotein convertase subtilisin/kexin type 1): involved in, IEP PMID:17283238
- Ctsb (cathepsin B): involved in, IEP PMID:14722017
- Ensa (endosulfine alpha): involved in, IEP PMID:15086912
- Ppard (peroxisome proliferator-activated receptor delta): involved in, IEP PMID:18573863
- Eif2b3 (eukaryotic translation initiation factor 2B subunit gamma): involved in, IDA PMID:8567668
- Slc30a8 (solute carrier family 30 member 8): involved in, IMP PMID:19479076; IBA; IEA; ISO
- Acan (aggrecan): involved in, IEP PMID:18670337
- Pfkfb1 (6-phosphofructo-2-kinase/fructose-2,6-biphosphatase 1): involved in, IMP PMID:16980436
- Ndufa9 (NADH:ubiquinone oxidoreductase subunit A9): involved in, IEP PMID:19004814
- Slc2a3 (solute carrier family 2 member 3): involved in, IEP PMID:12882795
- Sftpc (surfactant protein C): involved in, IEP PMID:10027080
- Txn2 (thioredoxin 2): involved in, IEP PMID:15039483
- Tgfbr2 (transforming growth factor, beta receptor 2): involved in, IEP PMID:11178962
- Vamp2 (vesicle-associated membrane protein 2): involved in, IDA PMID:15537656
- Acsl5 (acyl-CoA synthetase long-chain family member 5): involved in, IEP PMID:16198472
- Ucp2 (uncoupling protein 2): involved in, IEP PMID:18079609
- Nos2 (nitric oxide synthase 2): involved in, IEP PMID:9001735
- Col6a2 (collagen type VI alpha 2 chain): involved in, IEP PMID:8494053
- Eif2b4 (eukaryotic translation initiation factor 2B subunit delta): involved in, IDA PMID:8567668
- Gck (glucokinase): involved in, IEP PMID:12086933; IDA PMID:17470517
- Mapk14 (mitogen activated protein kinase 14): involved in, IEP PMID:18579738
- Eif2b2 (eukaryotic translation initiation factor 2B subunit beta): involved in, IDA PMID:8567668
- Ccnd3 (cyclin D3): involved in, IEP PMID:19276076
- Slc37a4 (solute carrier family 37 member 4): involved in, IEP PMID:2996302
- Hmgb1 (high mobility group box 1): involved in, IEP PMID:18596634
- Arg2 (arginase 2): involved in, IEP PMID:15254879
- Casp6 (caspase 6): involved in, IMP PMID:12606487
- Gckr (glucokinase regulator): involved in, IDA PMID:14627435; IDA PMID:19807849; ISO
- Ep300 (EP300 lysine acetyltransferase): involved in, IMP PMID:18413674
- Nr1h4 (nuclear receptor subfamily 1, group H, member 4): involved in, IEP PMID:15047603
- Ucn3 (urocortin 3): involved in, IEP PMID:17360501
- Nr0b2 (nuclear receptor subfamily 0, group B, member 2): involved in, IMP PMID:17259388
- Hif1a (hypoxia inducible factor 1 subunit alpha): involved in, IEP PMID:12189448
- Gpld1 (glycosylphosphatidylinositol specific phospholipase D1): involved in, ISS; ISO
- Cdkn1b (cyclin-dependent kinase inhibitor 1B): involved in, IEP PMID:15698433
- Capn10 (calpain 10): involved in, IEP PMID:17150188
- Gja1 (gap junction protein, alpha 1): involved in, IEP PMID:21567444
- Ptk2b (protein tyrosine kinase 2 beta): involved in, IEP PMID:11463795
- Khk (ketohexokinase): involved in, IDA PMID:5570341
- Rhoa (ras homolog family member A): involved in, IEP PMID:18356410
- Ldha (lactate dehydrogenase A): involved in, IEP PMID:11457846
- Casp3 (caspase 3): involved in, IDA PMID:19356108
- Gys2 (glycogen synthase 2): involved in, IDA PMID:9003423
- Gjd3 (gap junction protein, delta 3): involved in, IDA PMID:23385797
- Apom (apolipoprotein M): involved in, IEP PMID:17556016
- Ncf2 (neutrophil cytosolic factor 2): involved in, IDA PMID:19854265
- Nucb2 (nucleobindin 2): involved in, IEP PMID:20032201

Genes annotated directly: involved in, IEA; ISO (4):
Guca2b, Thbs1, Rasal2, Irs2

Genes annotated directly: acts upstream of or within, ISO (25):
- Fam3c (FAM3 metabolism regulating signaling molecule C)
- Hnf1b (HNF1 homeobox B)
- Srebf1 (sterol regulatory element binding transcription factor 1)
- Ildr2 (immunoglobulin-like domain containing receptor 2)
- Sidt2 (SID1 transmembrane family, member 2)
- Hid1 (HID1 domain containing)
- Rmi1 (RecQ mediated genome instability 1)
- Acvr2b (activin A receptor type 2B)
- Sgcb (sarcoglycan, beta)
- Hmga1 (high mobility group AT-hook 1)
- Fkbp1b (FKBP prolyl isomerase 1B)
- Sarm1 (sterile alpha and TIR motif containing 1)
- Nnat (neuronatin)
- Sesn2 (sestrin 2)
- Adipoq (adiponectin, C1Q and collagen domain containing)
- Prlh (prolactin releasing hormone)
- Fam3a (FAM3 metabolism regulating signaling molecule A)
- Arv1 (ARV1 fatty acid homeostasis modulator)
- Gpam (glycerol-3-phosphate acyltransferase, mitochondrial)
- Ppara (peroxisome proliferator activated receptor alpha)
- Jagn1 (jagunal vesicle mediated transporter 1)
- Hnf1a (HNF1 homeobox A)
- Gpr82 (G protein-coupled receptor 82)
- Glul (glutamate-ammonia ligase)
- Smad2 (SMAD family member 2)

Genes annotated directly: involved in, ISO (7):
- Egr1 (early growth response 1)
- Selenos (selenoprotein S)
- Mir221 (microRNA 221)
- Neurod1 (neuronal differentiation 1)
- Zbed3 (zinc finger, BED-type containing 3)
- Apoa2 (apolipoprotein A2)
- Tcf7l2 (transcription factor 7 like 2)

Further genes annotated to more specific terms (140):
- Ncf1 (neutrophil cytosolic factor 1)
- Glcci1 (glucocorticoid induced 1)
- Rptor (regulatory associated protein of MTOR, complex 1)
- Slc12a6 (solute carrier family 12, member 6)
- Mef2a (myocyte enhancer factor 2a)
- Mir200a (microRNA 200a)
- Syt13 (synaptotagmin 13)
- Rab11b (RAB11B, member RAS oncogene family)
- Endog (endonuclease G)
- Unc13b (unc-13 homolog B)
- Ace (angiotensin I converting enzyme)
- Twnk (twinkle mtDNA helicase)
- Tra2b (transformer 2 beta)
- Gjb6 (gap junction protein, beta 6)
- Mir16-2 (microRNA 16-2)
- Rnf146 (ring finger protein 146)
- Trem2 (triggering receptor expressed on myeloid cells 2)
- Nme1 (NME/NM23 nucleoside diphosphate kinase 1)
- Ccl2 (C-C motif chemokine ligand 2)
- Hsd3b1 (hydroxy-delta-5-steroid dehydrogenase, 3 beta- and steroid delta-isomerase 1)
- Ang2 (angiogenin, ribonuclease A family, member 2)
- Nppa (natriuretic peptide A)
- Mir532 (microRNA 532)
- Pck2 (phosphoenolpyruvate carboxykinase 2 (mitochondrial))
- Nptx1 (neuronal pentraxin 1)
- Ppargc1a (PPARG coactivator 1 alpha)
- Bcl2 (BCL2, apoptosis regulator)
- Kat5 (lysine acetyltransferase 5)
- Pik3ca (phosphatidylinositol-4,5-bisphosphate 3-kinase, catalytic subunit alpha)
- Smad3 (SMAD family member 3)
- Slc39a14 (solute carrier family 39 member 14)
- Tcam1 (testicular cell adhesion molecule 1)
- Serpine1 (serpin family E member 1)
- Star (steroidogenic acute regulatory protein)
- Kcnj11 (potassium inwardly-rectifying channel, subfamily J, member 11)
- Mir222 (microRNA 222)
- Rab11fip2 (RAB11 family interacting protein 2)
- Myc (MYC proto-oncogene, bHLH transcription factor)
- Opa1 (OPA1, mitochondrial dynamin like GTPase)
- Serpinf1 (serpin family F member 1)
- Mir21 (microRNA 21)
- Ccn2 (cellular communication network factor 2)
- Mir337 (microRNA 337)
- Gper1 (G protein-coupled estrogen receptor 1)
- Icam1 (intercellular adhesion molecule 1)
- Mfn1 (mitofusin 1)
- Usf2 (upstream transcription factor 2, c-fos interacting)
- Mir192 (microRNA 192)
- Zfp236 (zinc finger protein 236)
- Sin3a (SIN3 transcription regulator family member A)
- Polg (DNA polymerase gamma, catalytic subunit)
- Prkaa2 (protein kinase AMP-activated catalytic subunit alpha 2)
- Foxo3 (forkhead box O3)
- Vcam1 (vascular cell adhesion molecule 1)
- Rbm4 (RNA binding motif protein 4)
- Syt4 (synaptotagmin 4)
- Plau (plasminogen activator, urokinase)
- Oprk1 (opioid receptor, kappa 1)
- Srf (serum response factor)
- Cma1 (chymase 1)
- Fis1 (fission, mitochondrial 1)
- Fshb (follicle stimulating hormone subunit beta)
- Sox4 (SRY-box transcription factor 4)
- Aqp4 (aquaporin 4)
- Rab11fip5 (RAB11 family interacting protein 5)
- Ager (advanced glycosylation end product-specific receptor)
- Col1a1 (collagen type I alpha 1 chain)
- Usf1 (upstream transcription factor 1)
- Mir146a (microRNA 146a)
- Ppp2ca (protein phosphatase 2 catalytic subunit alpha)
- Il1b (interleukin 1 beta)
- Gas6 (growth arrest specific 6)
- Men1 (menin 1)
- Slc29a1 (solute carrier family 29 member 1)
- Cdkn2a (cyclin-dependent kinase inhibitor 2A)
- Apoc3 (apolipoprotein C3)
- Ptger4 (prostaglandin E receptor 4)
- Dicer1 (dicer 1 ribonuclease III)
- Fshr (follicle stimulating hormone receptor)
- Brd4 (bromodomain containing 4)
- Adcy8 (adenylate cyclase 8)
- Wdr35 (WD repeat domain 35)
- Fgf21 (fibroblast growth factor 21)
- Met (MET proto-oncogene, receptor tyrosine kinase)
- Xbp1 (X-box binding protein 1)
- Pax6 (paired box 6)
- Ins1 (insulin 1)
- Cltrn (collectrin, amino acid transport regulator)
- Aacs (acetoacetyl-CoA synthetase)
- Gclm (glutamate cysteine ligase, modifier subunit)
- Ogt (O-linked N-acetylglucosamine (GlcNAc) transferase)
- Cga (glycoprotein hormones, alpha polypeptide)
- Igf1 (insulin-like growth factor 1)
- Cyba (cytochrome b-245 alpha chain)
- Ptprn2 (protein tyrosine phosphatase, receptor type N2)
- Smarca4 (SWI/SNF related BAF chromatin remodeling complex subunit ATPase 4)
- Casr (calcium-sensing receptor)
- Kcnb1 (potassium voltage-gated channel subfamily B member 1)
- Ern1 (endoplasmic reticulum to nucleus signaling 1)
- Zbtb20 (zinc finger and BTB domain containing 20)
- Igf1r (insulin-like growth factor 1 receptor)
- Smad4 (SMAD family member 4)
- Tjp1 (tight junction protein 1)
- Lin28a (lin-28 RNA binding posttranscriptional regulator A)
- Mir320a (microRNA 320a)
- Gata4 (GATA binding protein 4)
- Rack1 (receptor for activated C kinase 1)
- Mir27a (microRNA 27a)
- Slc12a7 (solute carrier family 12 member 7)
- Il1r1 (interleukin 1 receptor type 1)
- Cyp19a1 (cytochrome P450, family 19, subfamily a, polypeptide 1)
- Rab34 (RAB34, member RAS oncogene family)
- Grik5 (glutamate ionotropic receptor kainate type subunit 5)
- Hnrnpk (heterogeneous nuclear ribonucleoprotein K)
- Cpb2 (carboxypeptidase B2)
- Th (tyrosine hydroxylase)
- Prkaa1 (protein kinase AMP-activated catalytic subunit alpha 1)
- Nme2 (NME/NM23 nucleoside diphosphate kinase 2)
- Cyp7a1 (cytochrome P450 family 7 subfamily A member 1)
- Mir125a (microRNA 125a)
- Grk2 (G protein-coupled receptor kinase 2)
- Mfn2 (mitofusin 2)
- Cpe (carboxypeptidase E)
- Mir130a (microRNA 130a)
- Gclc (glutamate-cysteine ligase, catalytic subunit)
- Txn1 (thioredoxin 1)
- Foxa2 (forkhead box A2)
- Glrx (glutaredoxin)
- Raf1 (Raf-1 proto-oncogene, serine/threonine kinase)
- Ghrhr (growth hormone releasing hormone receptor)
- Ppp3ca (protein phosphatase 3 catalytic subunit alpha)
- Ccdc186 (coiled-coil domain containing 186)
- Lgals1 (galectin 1)
- Prkaca (protein kinase cAMP-activated catalytic subunit alpha)
- Pck1 (phosphoenolpyruvate carboxykinase 1)
- Mef2c (myocyte enhancer factor 2C)
- Mir410 (microRNA 410)
- Fn1 (fibronectin 1)
- Tgs1 (trimethylguanosine synthase 1)
- Pax2 (paired box 2)
